Organism: Homo sapiens
Source: Harmonizome dataset GeneSigDB Published Gene Signatures
Set type: PubMedID
Association: gene-PubMedID associations by PubMedID of publication reporting gene signature
Measurement: association by data aggregation

Genes (12):
CCNB1 CTSK CXCL9 HSPA1B KIF22 MARCO MELK NR1D1 ORM1 ORM2 SAA1 SAA3P

Gene set: 16717027-Table3
Study: PMID:16717027
Link: http://genesigdb.org/genesigdb/signaturedetail.jsp?signatureId=16717027-Table3
